Relations of Homo sapiens TXN in curated interaction databases, through Pathway Commons

TXN interacts with A2M (IntAct) [PMID 32814053]; AAR2 (BioGRID) [PMID 28515276]; ACOT9 (BioGRID) [PMID 35831314]; ACTC1 (BioGRID) [PMID 30890647]; ACTN1 (IntAct/BioGRID) [PMID 32296183]; ACTN4 (IntAct/BioGRID) [PMID 21988832]; AGR2 (BioGRID) [PMID 30575818, 31436131]; AHCYL1 (BioGRID) [PMID 22939629]; AIFM1 (IntAct/BioGRID) [PMID 29568061, 33961781]; AK1 (BioGRID) [PMID 31536960]; AK2 (BioGRID) [PMID 31536960]; AK3 (BioGRID) [PMID 31536960]; AK4 (BioGRID) [PMID 31536960]; AKR7A2 (BioGRID) [PMID 26344197]; AKT1 (IntAct) [PMID 32814053]; AKTIP (BioGRID) [PMID 27512140]; ALDH3A1 (BioGRID) [PMID 31436131]; AMFR (BioGRID) [PMID 33241194]; ANKRD11 (IntAct/BioGRID) [PMID 32296183]; APEX1 (BIND/IntAct/DIP/BioGRID/HPRD) [PMID 2001356, 8736558, 11118054, 22863883]; ARCN1 (BioGRID) [PMID 35831314]; ARHGDIA (BioGRID) [PMID 26344197]; ASS1 (BioGRID) [PMID 26344197]; ATIC (BioGRID) [PMID 22939629]; ATM (BioGRID) [PMID 33338048].
TXN interacts with ATP6V1F (BioGRID) [PMID 22939629]; ATXN3 (BioGRID) [PMID 30455355]; BAG1 (BioGRID) [PMID 34428256]; BAP1 (BioGRID) [PMID 35446349]; BCLAF1 (IntAct) [PMID 34237247]; BDNF (IntAct) [PMID 32814053]; BIRC3 (BioGRID) [PMID 30948266]; BMI1 (IntAct) [PMID 34316702]; BTF3 (BioGRID) [PMID 33644029]; BTRC (BioGRID) [PMID 36199071]; C15orf48 (BioGRID) [PMID 31536960]; CAND1 (BioGRID) [PMID 35831314]; CAPZB (BioGRID) [PMID 35271311]; CASP3 (BIND/IntAct/DIP) [PMID 16408020, 17606900]; CCAR2 (IntAct) [PMID 34237247]; CCAT1 (BioGRID) [PMID 34431227]; CCNF (BioGRID) [PMID 36114006]; CCNT2 (IntAct) [PMID 34237247]; CCS (BioGRID) [PMID 26344197]; CD40 (IntAct/BioGRID) [PMID 17353931]; CDC37 (BioGRID) [PMID 35831314]; CDK1 (IntAct/BioGRID) [PMID 29128334]; CDK2 (BioGRID) [PMID 21319273]; CDK5RAP2 (IntAct) [PMID 35709258]; CDKN1A (BioGRID) [PMID 21988832].
TXN interacts with CEP170 (IntAct) [PMID 34237247]; CFTR (IntAct) [PMID 29924966, 36012204]; CHCHD4 (BioGRID) [PMID 33961781]; CHD4 (BioGRID) [PMID 28977666]; CIB1 (DIP) [PMID 19805025]; CIT (BioGRID) [PMID 31586073]; COL1A1 (BioGRID/HPRD) [PMID 12099690]; COP1 (BioGRID) [PMID 37689310]; COPS5 (IntAct/BioGRID/HPRD) [PMID 15480426, 21145461, 28270496]; COPS6 (IntAct/BioGRID) [PMID 21145461]; COQ2 (IntAct/BioGRID) [PMID 29128334]; COX15 (IntAct/BioGRID) [PMID 29128334]; COX17 (BioGRID) [PMID 31536960]; CRBN (BioGRID) [PMID 26990986]; CRY1 (BioGRID) [PMID 25756610]; CTBP1 (IntAct) [PMID 31041561]; CTNNB1 (BioGRID) [PMID 27684187]; CUL1 (IntAct/BioGRID) [PMID 21145461]; CUL2 (IntAct/BioGRID) [PMID 21145461]; CUL3 (BioGRID) [PMID 35563538]; CUL4B (IntAct/BioGRID) [PMID 21145461, 35831314]; CUL5 (BioGRID) [PMID 35831314]; DCAF12 (BioGRID) [PMID 37689310]; DCAF13 (BioGRID) [PMID 37689310]; DCAF4 (BioGRID) [PMID 37689310].
TXN interacts with DCAF6 (BioGRID) [PMID 37689310]; DCTN5 (BioGRID) [PMID 35831314]; DCUN1D1 (IntAct/BioGRID) [PMID 21145461]; DDA1 (BioGRID) [PMID 37689310]; DDI2 (BioGRID) [PMID 27114451]; DDIT4L (IntAct/BioGRID) [PMID 32296183]; DDRGK1 (BioGRID) [PMID 32807901]; DDX24 (BioGRID) [PMID 35864588]; DECR1 (BioGRID) [PMID 31536960]; DET1 (BioGRID) [PMID 37689310]; DHX15 (IntAct) [PMID 34237247]; DIAPH1 (BioGRID) [PMID 35831314]; DLD (IntAct/BioGRID) [PMID 29128334, 35831314]; DMWD (IntAct) [PMID 32814053]; DNAJA1 (HPRD) [PMID 16458196]; DNAJA3 (BioGRID) [PMID 33957083]; DNAJC7 (BioGRID) [PMID 35831314]; DNM1L (IntAct/BioGRID) [PMID 29128334]; DNM2 (IntAct) [PMID 32814053]; DPPA4 (BioGRID) [PMID 26687479]; DUSP13A (BioGRID) [PMID 27432908]; DUSP13B (BioGRID) [PMID 27432908]; DYNLT1 (BioGRID) [PMID 21988832]; DYRK2 (IntAct) [PMID 32707033]; EEF2 (BioGRID) [PMID 26344197].
TXN interacts with EFTUD2 (BioGRID) [PMID 28515276]; EGFR (IntAct/BioGRID) [PMID 15657067, 20029029, 24658140, 31980649]; EGLN3 (BioGRID) [PMID 26972000]; EIF1B (IntAct) [PMID 17353931]; EIF3G (BioGRID) [PMID 35831314]; EIF4EBP2 (BioGRID) [PMID 26344197]; EIPR1 (IntAct) [PMID 17353931]; ELOA (IntAct) [PMID 34237247]; ENG (IntAct/BioGRID) [PMID 31540324]; ENO1 (BioGRID) [PMID 26344197]; ENO2 (BioGRID) [PMID 26344197]; ENO3 (BioGRID) [PMID 26344197]; EPB41 (IntAct) [PMID 17353931]; ERBB2 (IntAct/BioGRID) [PMID 31980649]; ERBB3 (IntAct/BioGRID) [PMID 31980649]; ERBB4 (IntAct/BioGRID) [PMID 31980649]; ESR1 (IntAct/BioGRID) [PMID 31527615]; ESR2 (BioGRID) [PMID 29509190]; EWSR1 (BioGRID) [PMID 24999758]; FAM107A (IntAct) [PMID 17353931]; FAM120A (IntAct) [PMID 34237247]; FANCD2 (BioGRID) [PMID 31180492]; FBP1 (BioGRID) [PMID 32041737]; FBXO11 (IntAct) [PMID 17353931]; FGF11 (BioGRID) [PMID 28027390].
TXN interacts with FKBP1A (BioGRID) [PMID 26344197]; FKBP2 (BioGRID) [PMID 26344197]; FLNB (BioGRID) [PMID 35831314]; FMR1 (IntAct) [PMID 34237247]; FOXO1 (BioGRID) [PMID 36964488]; FST (IntAct/BioGRID) [PMID 12099690, 32296183]; FXN (BioGRID) [PMID 31536960]; G3BP1 (BioGRID) [PMID 26777405]; GABARAP (IntAct) [PMID 20562859]; GABARAPL1 (IntAct) [PMID 20562859]; GABARAPL2 (IntAct/BioGRID) [PMID 20562859, 31536960]; GAPDH (IntAct/BioGRID) [PMID 17353931, 32814053]; GART (BioGRID) [PMID 35831314]; GEMIN5 (IntAct/BioGRID) [PMID 26496610]; GFAP (IntAct) [PMID 32814053]; GFER (HPRD) [PMID 15894171]; GIMAP8 (BioGRID) [PMID 31536960]; GLOD4 (BioGRID) [PMID 26344197]; GLRX5 (BioGRID) [PMID 26344197, 31536960]; GOLGA4 (BioGRID) [PMID 35831314]; GOT2 (BioGRID) [PMID 31536960]; GPRASP2 (BioGRID) [PMID 21988832]; GPX1 (BioGRID) [PMID 22863883]; GRN (IntAct) [PMID 26370502]; GSTO1 (BioGRID) [PMID 26344197].
TXN interacts with GSTO2 (BioGRID) [PMID 26344197]; GSTP1 (BioGRID) [PMID 31536960]; GUK1 (BioGRID) [PMID 31536960]; HADH (BioGRID) [PMID 31536960]; HARS2 (IntAct/BioGRID) [PMID 34237247, 35831314]; HDGF (BioGRID) [PMID 35831314]; HEXIM1 (BioGRID) [PMID 29845934]; HINT1 (BioGRID) [PMID 26344197]; HLA-B (IntAct) [PMID 17353931]; HMGB1 (IntAct) [PMID 18996119]; HNRNPDL (BioGRID) [PMID 35831314]; HPF1 (BioGRID) [PMID 26344197]; HSP90AA1 (IntAct) [PMID 32814053]; HSP90AB1 (BioGRID) [PMID 35831314]; HSPA1A (BioGRID) [PMID 35831314]; HSPA1B (BioGRID) [PMID 35831314]; HSPA4 (BioGRID) [PMID 35831314]; HSPA5 (BioGRID) [PMID 26344197]; HSPA7 (BioGRID) [PMID 35831314]; HSPD1 (BioGRID) [PMID 35831314]; HSPE1 (BioGRID) [PMID 26344197]; IFIT3 (IntAct/BioGRID) [PMID 21642987]; ILF3 (BioGRID) [PMID 35831314]; IMPA1 (BioGRID) [PMID 26344197]; IMPA2 (BioGRID) [PMID 26344197].
TXN interacts with INS (BioGRID) [PMID 32457219]; JPH3 (IntAct) [PMID 32814053]; KHDRBS1 (IntAct) [PMID 34237247]; KRT18 (BioGRID) [PMID 35831314]; LARP7 (BioGRID) [PMID 29845934]; LGALS3 (BioGRID) [PMID 26344197]; LGALS8 (BioGRID) [PMID 34225486]; LGALS9 (BioGRID) [PMID 31995728]; LMNA (BioGRID) [PMID 35831314]; LOXL2 (BioGRID) [PMID 31409639]; LRP8 (IntAct) [PMID 32814053]; LRRK2 (IntAct) [PMID 31046837]; LUC7L3 (BioGRID) [PMID 35831314]; LZTR1 (BioGRID) [PMID 30442762]; MALAT1 (BioGRID) [PMID 28973437]; MAP1LC3A (IntAct) [PMID 20562859]; MAP1LC3B (IntAct/BioGRID) [PMID 20562859, 33545068]; MAP2K2 (BioGRID) [PMID 26344197]; MAP3K5 (BIND/IntAct/DIP/BioGRID/HPRD) [PMID 9564042, 10843682, 11689443, 12089063, 12244106, 15696199 and 12 more]; MAP4K5 (BioGRID) [PMID 32640226]; MAPT (IntAct) [PMID 35063084]; MAT2B (BioGRID) [PMID 35831314]; MATR3 (IntAct) [PMID 34237247]; MBD5 (BioGRID) [PMID 36180891]; MBD6 (BioGRID) [PMID 36180891].
TXN interacts with MCCC2 (BioGRID) [PMID 35831314]; MCM2 (BioGRID) [PMID 25963833]; MECP2 (IntAct) [PMID 32814053]; MEPCE (BioGRID) [PMID 29845934]; METTL14 (IntAct/BioGRID) [PMID 29507755]; METTL3 (IntAct/BioGRID) [PMID 29507755]; MLH1 (BioGRID) [PMID 21988832]; MRFAP1 (IntAct/BioGRID) [PMID 32296183]; MSRB3 (BioGRID) [PMID 31536960]; MTHFD1 (BioGRID) [PMID 35831314]; MTPN (BioGRID) [PMID 31536960]; MTREX (IntAct) [PMID 34237247]; MX2 (BioGRID) [PMID 31536960]; MYC (IntAct/BioGRID) [PMID 21150319, 29467282, 35013218, 36424410]; MYCN (BioGRID) [PMID 35013218]; MYD88 (IntAct/BioGRID) [PMID 21988832]; NAA40 (BioGRID) [PMID 33916271]; NANOG (BioGRID) [PMID 26687479]; NCF4 (BioGRID/HPRD) [PMID 10397171]; NDUFV2 (IntAct) [PMID 32814053]; NEXN (IntAct) [PMID 34237247]; NFE2 (BioGRID) [PMID 21988832]; NFKB1 (BIND/IntAct/BioGRID/HPRD) [PMID 7788295, 25609649]; NFX1 (BioGRID) [PMID 31059266]; NIF3L1 (IntAct/BioGRID) [PMID 32296183].
TXN interacts with NONO (IntAct) [PMID 34237247]; NPM1 (IntAct/BioGRID) [PMID 23402259, 34237247]; NR3C1 (BioGRID/HPRD) [PMID 9915858, 19570036]; NTRK1 (BioGRID) [PMID 25921289]; NUCKS1 (BioGRID) [PMID 35831314]; NUDT19 (BioGRID) [PMID 31536960]; NUP43 (BioGRID) [PMID 37689310]; NUP62 (IntAct/BioGRID) [PMID 32296183]; ODF2 (IntAct) [PMID 35709258]; OLA1 (BioGRID) [PMID 35831314]; OTUB1 (IntAct/BioGRID) [PMID 26752685]; PAN2 (BioGRID) [PMID 23398456]; PARK7 (IntAct/BioGRID) [PMID 29128334]; PAWR (BioGRID) [PMID 35831314]; PCBP1 (BioGRID) [PMID 27684187]; PCGF1 (BioGRID) [PMID 26687479]; PDCD6 (BioGRID) [PMID 26344197]; PEPD (BioGRID) [PMID 35831314]; PFKL (BioGRID) [PMID 35831314]; PGAM1 (BioGRID) [PMID 26344197]; PGAM2 (BioGRID) [PMID 26344197]; PIH1D1 (BioGRID) [PMID 28515276]; PINK1 (BioGRID) [PMID 31300519]; PINX1 (IntAct/BioGRID) [PMID 17353931]; PLEKHA4 (BioGRID) [PMID 31091453].
TXN interacts with POU5F1 (BioGRID) [PMID 26687479]; PRDM5 (IntAct/BioGRID) [PMID 24981860]; PRDX1 (IntAct/BioGRID) [PMID 10843682, 17557078, 26344197, 33338048]; PRDX2 (IntAct/DIP/BioGRID) [PMID 17557078, 25402766, 26344197]; PRDX3 (BioGRID) [PMID 35831314]; PRDX5 (BioGRID) [PMID 31536960]; PRKN (IntAct/BioGRID) [PMID 24244333, 25959826, 32929329, 35256949]; PRPF8 (BioGRID) [PMID 28515276]; PRRC2C (BioGRID) [PMID 35831314]; PSAP (BioGRID) [PMID 31536960]; PSMD14 (BioGRID) [PMID 26344197]; PSPH (IntAct) [PMID 17353931]; PTBP3 (IntAct) [PMID 22575643]; PTEN (BioGRID) [PMID 26561776]; PTPN1 (IntAct) [PMID 24976139]; PTPN6 (BioGRID) [PMID 19561639]; PTRHD1 (BioGRID) [PMID 31536960]; RAB14 (BioGRID) [PMID 35831314]; RAB1A (BioGRID) [PMID 26344197, 35831314]; RAE1 (BioGRID) [PMID 26344197]; RAF1 (IntAct) [PMID 37045861]; RARA (BioGRID) [PMID 23402259]; RBBP5 (BioGRID) [PMID 37689310]; RBM10 (IntAct) [PMID 34237247]; RBM27 (IntAct) [PMID 34237247].
TXN interacts with RBM39 (BioGRID) [PMID 28302793]; RBM5 (IntAct) [PMID 34237247]; RC3H2 (BioGRID) [PMID 30209976]; RECQL4 (BioGRID) [PMID 29229926]; RIN3 (IntAct/BioGRID) [PMID 32552912]; RNF11 (BioGRID) [PMID 31985874]; RNF113A (BioGRID) [PMID 35819319]; RNF31 (BioGRID) [PMID 27545878]; RNF8 (BioGRID) [PMID 35831895]; RRM1 (BioGRID) [PMID 35831314]; RUFY1 (BioGRID) [PMID 36282215]; RYBP (IntAct) [PMID 34316702]; SART1 (IntAct) [PMID 34237247]; SENP1 (BioGRID) [PMID 18219322]; SERPINH1 (BioGRID) [PMID 35831314]; SERTAD3 (IntAct/BioGRID) [PMID 32296183]; SETD7 (IntAct/BioGRID) [PMID 24981860]; SF3B2 (BioGRID) [PMID 35831314]; SFPQ (IntAct/BioGRID) [PMID 22939629, 34237247]; SFXN1 (BioGRID) [PMID 22939629]; SHLD3 (IntAct) [PMID 29656893]; SHTN1 (BioGRID) [PMID 35831314]; SIAH1 (IntAct/BioGRID) [PMID 21988832]; SMARCA4 (IntAct) [PMID 34237247]; SMU1 (BioGRID) [PMID 37689310].
TXN interacts with SNRNP200 (IntAct) [PMID 34237247]; SNRPC (BioGRID) [PMID 35271311]; SNRPF (BioGRID) [PMID 35271311]; SOAT1 (IntAct/BioGRID) [PMID 29128334]; SOD1 (BioGRID) [PMID 26344197]; SPG21 (IntAct/BioGRID) [PMID 32296183]; SPRED1 (IntAct) [PMID 32814053]; SPRTN (BioGRID) [PMID 33567341]; SPTAN1 (IntAct) [PMID 34237247]; SRP9 (BioGRID) [PMID 22863883]; SRPK2 (BioGRID) [PMID 26167880]; SSBP1 (BioGRID) [PMID 35831314]; STAT3 (IntAct/DIP) [PMID 25402766]; STIP1 (BioGRID) [PMID 26344197]; STK10 (BioGRID) [PMID 35831314]; SYNCRIP (BioGRID) [PMID 22939629]; TAB1 (IntAct) [PMID 34237247]; TAGLN2 (BioGRID) [PMID 26344197]; TAGLN3 (BioGRID) [PMID 26344197]; TAX1BP3 (BioGRID) [PMID 22939629]; TCOF1 (BioGRID) [PMID 31536960]; TEX13A (IntAct/BioGRID) [PMID 32296183]; TFCP2 (BioGRID) [PMID 31501420]; TGFB1 (BioGRID) [PMID 27684187]; THRAP3 (IntAct) [PMID 34237247].
TXN interacts with TIPARP (BioGRID) [PMID 35439318]; TMBIM4 (IntAct) [PMID 17353931]; TMX1 (BioGRID) [PMID 26344197]; TNF (BioGRID) [PMID 27545878]; TOP1 (IntAct) [PMID 34237247]; TOR1AIP1 (IntAct/BioGRID) [PMID 26496610, 33961781]; TP53 (BIND/BioGRID) [PMID 15824742, 19681600]; TPR (BioGRID) [PMID 35831314]; TRAF2 (IntAct/BioGRID) [PMID 32296183]; TRAF6 (IntAct) [PMID 17353931]; TRIM67 (BioGRID) [PMID 36215168]; TXN2 (BioGRID) [PMID 26344197, 31536960]; TXNDC12 (BioGRID) [PMID 31536960]; TXNDC5 (BioGRID) [PMID 35831314]; TXNIP (BIND/IntAct/BioGRID/HPRD) [PMID 10419473, 10814541, 15234975, 16269462, 16766796, 17603038 and 14 more]; TYMS (BioGRID) [PMID 26344197]; UBE2D2 (IntAct/BioGRID) [PMID 19690162, 22939629]; UBE2K (BioGRID) [PMID 22939629]; UBE2M (BioGRID) [PMID 28581483]; UBE2V1 (BioGRID) [PMID 22939629]; UBL4A (BioGRID) [PMID 23246001]; UBL5 (BioGRID) [PMID 22939629]; UBQLN2 (BioGRID) [PMID 30442662]; UBQLN4 (BioGRID) [PMID 22939629]; UCHL5 (BioGRID) [PMID 21800051].
TXN interacts with UFL1 (BioGRID) [PMID 32807901]; UNK (BioGRID) [PMID 25737280]; USP11 (BioGRID) [PMID 33567341]; USP13 (BioGRID) [PMID 33241194]; USP14 (BioGRID) [PMID 31740976]; VCAM1 (IntAct) [PMID 22623428]; VDAC1 (IntAct/BioGRID) [PMID 29128334]; VHL (IntAct/BioGRID) [PMID 17353931]; VIM (IntAct/BioGRID) [PMID 12099690, 34237247]; VIRMA (BioGRID) [PMID 29507755]; WDR1 (BioGRID) [PMID 22939629]; WDR3 (IntAct) [PMID 34237247]; WDR5 (BioGRID) [PMID 37689310]; WDR53 (BioGRID) [PMID 37689310]; WDR5B (BioGRID) [PMID 37689310]; WSB2 (BioGRID) [PMID 37689310]; WTAP (IntAct/BioGRID) [PMID 29507755]; WWP1 (BioGRID) [PMID 35264565]; YAP1 (BioGRID) [PMID 31501420]; YWHAZ (IntAct) [PMID 15161933]; ZFP36L2 (BioGRID) [PMID 29449217]; ZNF598 (BioGRID) [PMID 28685749]; ZNRD2 (BioGRID) [PMID 22939629]; ZRANB1 (BioGRID) [PMID 35944360]; ZRANB2 (IntAct) [PMID 34237247].